LYL1 (LYL1 basic helix-loop-helix family member)
Homo sapiens, ChEA3, Enrichr query co-occurrence library

Content: the 300 genes that most often appear with the factor in gene lists submitted for enrichment analysis

Co-occurring genes (299):
LAPTM5, MYO1F, IRF8, CORO1A, TYROBP, PLEK, LY86, ALOX5AP, ITGB2, FERMT3, SPI1, CYTH4, ARHGDIB, RAC2, CSF1R, NCF4, LMO2, HCLS1, FLI1, NCOA3, CD37, CD74, ARHGAP45, FCER1G, EMP3,
TOX4, BHLHE40, CTSS, AURKB, AIF1, TNFRSF1B, SELPLG, STAB1, CD14, FES, IKZF1, KLF2, INPP5D, CYBA, TGFBI, HHEX, HCK, PTPN6, SEPSECS, CXCR4, JUNB, HOOK3, FYB1, LGALS1, VIM,
CD53, TINAGL1, NFE2, HOOK2, BTK, PLD4, RGS18, NRROS, GMFG, NCKAP1L, C1QB, EGR1, FXYD5, FOS, DLEC1, FGR, DDR2, MAFB, CYBB, C1QA, PTPRC, PLPPR3, TAL1, FGD2, WAS,
MPEG1, IL10RA, GPSM3, CSF2RB, SLC7A8, C1QC, NCF1, SASH3, LST1, C3AR1, PXDN, LSP1, S100A4, ITGAM, GDF15, NCF2, CAPG, SLC15A3, IFITM3, DUSP6, APBB1IP, CTSC, ITGAL, JUN, LGALS13,
HMOX1, CD93, RGS10, ARHGAP9, ITM2C, TXNIP, CD68, CSF3R, SRGN, CX3CR1, SAMSN1, COTL1, CDKN1A, CXCL10, PLCG2, TGFB1, CD300A, F13A1, RCSD1, LTB, BTG2, UNC93B1, GYPC, LGALS3, APOE,
IGSF6, UCP2, DUSP12, SOCS3, RGS2, ID3, LONP1, CD52, ARPC1B, PARVG, MYO1G, PTP4A3, CEBPA, IRF5, TBXAS1, IRF7, MRTFA, MYC, S100A6, TRAF3, BCL3, PTGS1, DOCK2, TNFAIP2, LYN,
IER2, ARHGAP30, ETS1, SYK, GADD45B, LCP2, CEBPB, ARHGAP25, ZFP36, ZFP36L1, CD48, TIPE2, GRN, CD86, LRIG1, DDIT4, SLC16A3, VAV1, MFNG, LAIR1, SGK1, IL1B, PYCARD, MEF2C, ZFP36L2,
S100A9, ICAM1, FCGRT, LRRC25, IFITM2, SLC11A1, HLX, CCL5, TGM2, CD44, TSC22D3, ABI3, TLR2, SIPA1, KLF6, RUNX1, RASSF2, NFAM1, TCIRG1, HSPB1, CD84, NFKBIA, ANK1, CSTB, TIMP1,
IRF1, CD83, CEBPD, TAGLN2, IER3, RASGRP2, BLVRB, PKN1, FGL2, LY6E, ANXA1, RASAL3, TENT5C, ADGRE5, ANXA2, C3, ICAM2, S100A8, KCTD12, PTAFR, SH3BGRL3, KLF4, SMIM29, RAB3IL1, RNASE6,
CLEC7A, ADRB2, MS4A4A, CTSH, GPX1, CBFA2T3, DOK3, TSPO, KLHL7, ITGAX, GPR183, ZEB2, IFITM1, IFI30, GPR65, CTSB, GBP2, MAF, CNRIP1, SLC7A7, PIK3AP1, ATF3, TGFBR2, GLIPR2, SPARC,
STING1, IL7R, BIN2, SELL, ABCA1, FCGR2B, PIK3CD, TNFAIP3, ID2, IFIT3, GNA15, B2M, CA2, MT2A, PIK3CG, IRAG2, SLCO2B1, CD79B, LMNA, NAPSA, BST2, MSN, EVI2A, ALOX5, CD33,
SLC40A1, BLNK, THEMIS2, MMP9, SIRPA, C5AR1, CASP1, GMPR, CCND3, ISG15, PRKCB, ENG, IL16, PSMB9, DUSP2, CCND2, PLXND1, ARHGAP4, CD36, COL1A1, ADGRE1, ITGA4, PLCB2, DHRS3
